Gene group: Biogenesis of lysosome-related organelles complexes (BLOC)
Species: Drosophila melanogaster
Database: FlyBase gene groups
Identifier: FBgg0000163
Child terms with annotated genes: Biogenesis of lysosome-related organelles complex-1 (BLOC1) (8); Biogenesis of lysosome-related organelles complex-3 (BLOC3) (2); Biogenesis of lysosome-related organelles complex-2 (BLOC2) (2)

Biogenesis of lysosome-related organelles complex-1 (BLOC1) (8):
Blos1, Blos2, Blos3, Blos4, Dysb, Muted, Pldn, Snapin

Biogenesis of lysosome-related organelles complex-3 (BLOC3) (2):
HPS4, HPS1

Biogenesis of lysosome-related organelles complex-2 (BLOC2) (2):
- CG14562 (uncharacterized protein)
- p (pink)
